# Fanconi anemia complementation group A

Organism: Homo sapiens
Source: Rat Genome Database disease ontology annotations
Evidence codes: IAGP association of genotype and phenotype; ISS sequence or structural similarity

A Fanconi anemia that has material basis in homozygous or compound heterozygous mutation in the FANCA gene on chromosome 16q24.

Genes annotated directly (12):
- VRK2 (VRK serine/threonine kinase 2): IAGP from ClinVar PMID:19405097
- FANCA (FA complementation group A): IAGP from ClinVar; IAGP from OMIM; IAGP from ClinVar PMID:08896563; 36 more
- SLX4 (SLX4 structure-specific endonuclease subunit): IAGP from ClinVar; IAGP from ClinVar PMID:21240277; IAGP from ClinVar PMID:22911665; 3 more
- BRCA1 (BRCA1 DNA repair associated): IAGP from ClinVar PMID:24569164
- FANCC (FA complementation group C): IAGP from ClinVar; IAGP from ClinVar PMID:25741868
- FANCI (FA complementation group I): IAGP from ClinVar; IAGP from ClinVar PMID:25741868; IAGP from ClinVar PMID:28492532
- FANCL (FA complementation group L): IAGP from ClinVar; IAGP from ClinVar PMID:17576681; IAGP from ClinVar PMID:19405097; 1 more
- ZNF469 (zinc finger protein 469): IAGP from ClinVar PMID:25168418
- FANCG (FA complementation group G): IAGP from ClinVar PMID:25741868; IAGP from ClinVar PMID:28492532
- FANCM (FA complementation group M): IAGP from ClinVar; IAGP from ClinVar PMID:25741868
- FANCD2 (FA complementation group D2): IAGP from ClinVar; IAGP from ClinVar PMID:25168418; IAGP from ClinVar PMID:25741868; 1 more
- LOC112486223: IAGP from ClinVar PMID:19367192; IAGP from ClinVar PMID:25741868

Identifier: DOID:0111095
Synonyms: FANCA; FANCA-RELATED CONDITION; FANCONI ANEMIA, GROUP A
Parent terms: is a autosomal recessive disease; is a Fanconi anemia
